Gene list: detection of temperature stimulus involved in sensory perception (GO:0050961)
Species: Drosophila melanogaster
Database: FlyEnrichr library GO Biological Process 2018
Set type: genes annotated to a Gene Ontology biological process

Genes (13):
- thw (thawb)
- subdued (subdued)
- jef (jet fuel)
- bug (bunker gear)
- jtb (jetboil)
- stj (straightjacket)
- brv1 (brivido-1)
- gas (gasoline)
- prim (primacord)
- TrpA1 (Transient receptor potential cation channel A1)
- pain (painless)
- firl (firelighter)
- brv2 (brivido-2)
